GO0003712 transcription cofactor activity
Mus musculus, miEAA, miRWalk GO mature

microRNAs (14):
- mmu-miR-181a-5p
- mmu-miR-30e-5p
- mmu-miR-7b-5p
- mmu-miR-15a-5p
- mmu-miR-208a-3p
- mmu-miR-340-5p
- mmu-miR-34b-5p
- mmu-miR-362-5p
- mmu-miR-24-3p
- mmu-miR-758-3p
- mmu-miR-9-5p
- mmu-miR-146a-5p
- mmu-miR-136-5p
- mmu-miR-17-5p
